Organism: Homo sapiens
Source: Harmonizome dataset InterPro Predicted Protein Domain Annotations
Set type: protein domain
Association: protein-protein domain associations by sequence similarity to domain signatures
Measurement: association by computational motif search

Genes (7):
SMC1A SMC1B SMC2 SMC3 SMC4 SMC5 SMC6

Gene set: RecF/RecN/SMC, N-terminal
Link: https://www.ebi.ac.uk/interpro/entry/IPR003395
